Set: SP100
Species: Homo sapiens
Database: Harmonizome dataset Pathway Commons Protein-Protein Interactions
Description: SP100 nuclear antigen. This gene encodes a subnuclear organelle and major component of the PML (promyelocytic leukemia)-SP100 nuclear bodies. PML and SP100 are covalently modified by the SUMO-1 modifier, which is considered crucial to nuclear body interactions. The encoded protein binds heterochromatin proteins and is thought to play a role in tumorigenesis, immunity, and gene regulation. Alternatively spliced variants have been identified for this gene; one of which encodes a high-mobility group protein. [provided by RefSeq, Aug 2011] (NCBI Entrez Gene Database, 6672)
Link: http://www.ncbi.nlm.nih.gov/gene/6672
Set type: interacting protein
Association: protein-protein associations from low-throughput or high-throughput protein-protein interaction data
Measurement: association by data aggregation

Genes (49):
- DSTN (destrin, actin depolymerizing factor)
- SUMO1 (small ubiquitin like modifier 1)
- TRIM29 (tripartite motif containing 29)
- UBC (ubiquitin C)
- TOM1L1 (target of myb1 like 1 membrane trafficking protein)
- MX1 (MX dynamin like GTPase 1)
- ZNF25 (zinc finger protein 25)
- SEC23A (SEC23 homolog A, COPII component)
- CREM (cAMP responsive element modulator)
- NIPBL (NIPBL cohesin loading factor)
- ARID3A (AT-rich interaction domain 3A)
- TERF2IP (TERF2 interacting protein)
- HEMGN (hemogen)
- CBX3 (chromobox 3)
- MNDA (myeloid cell nuclear differentiation antigen)
- LRRK2 (leucine rich repeat kinase 2)
- PUS1 (pseudouridine synthase 1)
- ZNF20 (zinc finger protein 20)
- SUMO2 (small ubiquitin like modifier 2)
- VPS25 (vacuolar protein sorting 25 homolog)
- LZTR1 (leucine zipper like post translational regulator 1)
- MYB (MYB proto-oncogene, transcription factor)
- CBX1 (chromobox 1)
- UBA2 (ubiquitin like modifier activating enzyme 2)
- MCM3 (minichromosome maintenance complex component 3)
- UBTF (upstream binding transcription factor)
- TERF2 (telomeric repeat binding factor 2)
- CBX5 (chromobox 5)
- AHCYL1 (adenosylhomocysteinase like 1)
- IGBP1 (immunoglobulin binding protein 1)
- UBA1 (ubiquitin like modifier activating enzyme 1)
- AGL (amylo-alpha-1,6-glucosidase and 4-alpha-glucanotransferase)
- ETS1 (ETS proto-oncogene 1, transcription factor)
- TERF1 (telomeric repeat binding factor 1)
- SERPINE2 (serpin family E member 2)
- HSPA1B (heat shock protein family A (Hsp70) member 1B)
- PML (PML nuclear body scaffold)
- NPM1 (nucleophosmin 1)
- SUMO3 (small ubiquitin like modifier 3)
- HIPK2 (homeodomain interacting protein kinase 2)
- FBL (fibrillarin rRNA 2'-O-methyltransferase)
- SNIP1 (Smad nuclear interacting protein 1)
- UBE2I (ubiquitin conjugating enzyme E2 I)
- RANBP2 (RAN binding protein 2)
- HNRNPA3 (heterogeneous nuclear ribonucleoprotein A3)
- SAE1 (SUMO1 activating enzyme subunit 1)
- FLI1 (Fli-1 proto-oncogene, ETS transcription factor)
- CASP8AP2 (caspase 8 associated protein 2)
- CRTAP (cartilage associated protein)
